Organism: Danio rerio
Source: FishEnrichr library Phenotype GeneRIF
Set type: genes linked to the term through PubMed papers that mention both

Genes (10):
- 192346
- gpx4a (glutathione peroxidase 4a)
- gpx4b (glutathione peroxidase 4b)
- mymk (myomaker, myoblast fusion factor)
- nfixa (nuclear factor I/Xa)
- pax7a (paired box 7a)
- pax7b (paired box 7b)
- prdm1a (PR domain containing 1a, with ZNF domain)
- sox6 (SRY-box transcription factor 6)
- tpcn2 (two pore segment channel 2)

Gene list: slow muscle cell
